Organism: Saccharomyces cerevisiae
Source: YeastEnrichr library GO Biological Process 2018
Set type: genes annotated to a Gene Ontology biological process

Genes (10):
FYV10 GID10 GID7 GID8 RMD5 UBC8 UBP14 VID24 VID28 VID30

Gene list: negative regulation of gluconeogenesis (GO:0045721)
